Transcription factor: ZNF227 (zinc finger protein 227)
Species: Homo sapiens
Database: ChEA3 tissue library, hematopoietic
Content: genes co-expressed with the factor in samples of this tissue

Co-expressed genes (300):
RPL13AP, RP11-510M2.8, HSPA8P11, MARK3P1, EPCIP, RP11-616K22.1, RPL7P42, CCDC190, FCF1P2, ALDOC, GSC2, RTTN, SLC25A44, DAQB-143M3.10, RP11-208G20.2, GCN1, RP11-112J1.3, CTD-2336H13.1, RPL9P2, RP11-118D22.3, AC074117.13, DHRS1, HEYL, ARSD, AC007256.5,
EGFL8, PSPHP1, ZFP62, PROB1, LL0XNC01-221F2.2, RABGAP1L, RP1-138B7.4, TTI1, TMEM98, RP11-19J3.5, TTLL5, SPATA24, RPS12P2, AC136616.3, RIMKLBP2, MRPS27, GHC-210E9.2, ABCB7, LTBR, PYROXD2, AARS1, IPO5P1, ST8SIA1, WDR46, RNF4,
GOT2P2, PRR14L, HELB, RP11-766H1.1, TYW1B, EEF1A1P6, RP11-510M2.4, RPL7AP58, BCS1L, CTB-54O9.9, COPZ2, RTL8B, MPV17, PRKCQ, NIT1, TMEM42, RRM2P3, ELMO1, CAPN2, TEX10, CENATAC, RP11-317B17.3, TMEM115, MS4A15, DNLZ,
RPSAP63, TATDN2, PCDHAC1, RSAD1, BET1L, SUPT7L, RP11-477G18.1, RP11-577H5.5, RARRES2P9, USP4, RP4-595K12.1, DHODH, RP11-1109M24.7, ZNF713, ARGFX, RP11-240E2.2, GLCE, BCORP1, GJB7, CCAR1, RPL19P20, MCRIP1, PDCD1LG2, ZNF847P, SPART,
RP11-305B6.1, RP11-236F9.2, NCSTN, ZNF420, ZNF483, YJU2, CCDC159, RPL35AP21, PAPLN, RPL21P44, ETV7, CTB-179I1.1, HSP90AB1, ARL4AP1, RPS23P1, NPM1P30, EIF4EBP3, RP1-102E24.1, SKIDA1, THAP7, ATAD1, ARL15, RFXANK, AC021016.7, MTR,
TCEANC, PBDC1, TBC1D5, LRTOMT, ANGPT1, GLRXP3, MXRA7, CERS5, AF146191.1, GYPE, NCAPGP1, MYH11, GPHRA, RP11-208P4.1, CTD-2370N5.3, FAM110B, EEF1A1P26, TNNT3, NPM1P9, GLS2, ATP5MC1P8, AQR, ETV5, C12orf56, OR2S2,
RP11-178C3.6, RP11-5K16.3, ZC3H7A, RP11-445P17.6, TTC39A, ZNF655, C5orf22, RPS14P8, RARRES2P4, ARL17B, ARL4A, RP11-259P15.1, RP4-756H11.5, SLC13A1, NOL8P1, MTCO2P2, RP11-550F7.1, CTD-2503O16.3, SLC46A3, HSPE1P2, ABCD4, PDRG1, ASTE1, AHI1, RPL21P67,
RPL12P14, DGKE, BPNT1, CYLC2, AMPH, GOLGA6L6, RP11-341D18.2, SNX13, DYNC2LI1, CAPN13, EML6, SEC13, KB-1683C8.1, COLEC11, GDF5, TMEM185A, BSN, MUM1, ZNF770, PGLYRP2, SULT4A1, MSANTD4, MRPS30, RP11-29B11.5, VTA1,
GOT2, MED19, CLASP1, PAXIP1, CDKL3, FGFRL1, RP11-405A12.1, PAEP, EYS, TMEM79, AC004980.9, GBP2, SCRN2, RPL21P17, SLC40A1, SLC5A1, MAGIX, RPS12P23, RPL7P37, ZNF223, RP11-47F1.1, RPL34P31, BIN3, TPTE2P6, DBR1,
KRT18P59, THSD4, RPS20P10, RP11-787P24.2, ATP8B1, CTB-102L5.4, LILRB2, RPS26P47, CERS3, HAMP, RGS22, TTC14, PPT1, MPI, DIDO1, RNF41, RP1-292B18.1, TOP3B, WDR17, NPM1P39, RAD52, RP11-460G11.2, UCHL1, VCF2, NFYAP1,
GCNT7, NPM1P12, GRHL2, C1orf141, CHMP4C, GOLGA8T, SARDH, DIRAS2, PGM2L1, RNF216P1, RPS10P3, TFG, AC073264.10, CCDC198, CTB-50L17.14, POLR2J2, RPL12P4, TNNI1, SNRNP40, SULT1E1, TBC1D3I, PIGH, RP11-137N23.1, AC008810.1, AL135745.1,
OR51E2, SLC2A13, PCDHA10, RFX4, RSPH14, SHARPIN, ASPN, PA2G4P4, ZNF71, ADAM1B, MAT2A, TRBV23OR9-2, P2RY14, RPL7P56, ZBP1, RP5-934G17.6, RPS10P5, PXYLP1, RGS13, ARMCX4, RPSAP61, RP4-800M22.1, IQCF3, RP11-353H3.1, MYBPC3
